Cytosolic alanine-agc transfer rnas (TRNA-C-ALA-AGC)
Drosophila melanogaster, FlyBase gene groups

Identifier: FBgg0000414
Parent terms: subgroup of Cytosolic alanine transfer rnas (TRNA-C-ALA)

Members (12):
tRNA:Ala-AGC-2-6, tRNA:Ala-AGC-2-2, tRNA:Ala-AGC-2-3, tRNA:Ala-AGC-2-8, tRNA:Ala-AGC-2-9, tRNA:Ala-AGC-2-4, tRNA:Ala-AGC-2-5, tRNA:Ala-AGC-2-7, tRNA:Ala-AGC-1-1, tRNA:Ala-AGC-2-1, tRNA:Ala-AGC-2-11, tRNA:Ala-AGC-2-10
